# azoospermia

Organism: Mus musculus (genes given as human orthologs)
Source: Harmonizome dataset MPO Gene-Phenotype Associations
Set type: phenotype
Association: gene-phenotype associations from phenotyping studies of knockout mice
Measurement: association by various assays depending on phenotype

A condition of suboptimal concentration of SPERMATOZOA in the ejaculated SEMEN to ensure successful FERTILIZATION of an OVUM. In humans, oligospermia is defined as a sperm count below 20 million per milliliter semen. (Experimental Factor Ontology, EFO_0000279)

Genes (145):
ACVR2A ADRM1 AFF4 AGPS AGTPBP1 AK7 AKAP9 APAF1 AR ATM BAX BOLL BRCA1 BRCA2 BSG CCNB1IP1 CDK2 CDK4 CIB1 CKS2 CLCN2 CLDN11 CLPP CNBD2 CUL4A
DHH DMC1 DMRTC2 DNMT3L EHD1 EIF4G3 ETV5 FADS2 FANCM FKBP6 FOXP3 GAL3ST1 GJA1 GNPAT GOLGA3 GTF2A1 HCN2 HMGA1 HMGA2 HORMAD1 HORMAD2 HOXA10 HOXA11 HSP90AA1 IKBKG
INSL6 IP6K1 KCNJ6 KISS1 KISS1R KIT KITLG KL LHB LHX3 LIPE LMNA LMTK2 LOC101929327 MAD2L2 MAP2 MCM8 MEI1 MEI4 MEIG1 MEIOB MGAT2 MLH1 MLH3 MORC1
MOV10L1 MSH4 MSH5 MYBL1 NANOS2 NANOS3 NHLH2 NME5 NUP210L NUPR1 P2RX1 PAFAH1B1 PANK2 PATZ1 PIN1 PIWIL1 PIWIL2 PLD6 POLG PPP1CC PRDM1 PRDM9 PROKR2 PSMC3IP RAD21L1
RANBP1 RANBP9 RBM5 REC8 RNF17 RNF8 RXFP1 RXFP2 SAFB SBF1 SCMH1 SIAH1 SIX5 SLC12A2 SLC19A2 SLC4A2 SLX4 SMC1B SPATA22 SPMAP2 SPO11 STAG3 STRA8 STX2 SUN1
SYCE1 SYCE3 SYCP1 SYCP2 SYCP3 TASP1 TBPL1 TDRD1 TDRD6 TDRD9 TDRKH TERB1 TPST2 TSC22D3 UTP14C VRK1 WT1 YBX2 ZBTB16 ZC3HC1

Link: http://www.informatics.jax.org/searches/Phat.cgi?id=MP:0005159
